Kinase: NEK9 (NIMA related kinase 9)
Organism: Homo sapiens
Source: KEA3, HIPPIE library
Content: binding partners from HIPPIE

Interacting proteins (49):
CSN2, GABARAPL2, H1-5, MDM2, DYNLL1, GABARAP, REPIN1, EGLN3, GABARAPL1, EFTUD2, BICD2, MAP1LC3A, MAP1LC3B, HNRNPL, ECH1, RNF19B, XPO1, TUBA1C, NEK9, SUPT16H, NEURL4, RAN, NUDCD2, SPDL1, MAFF,
NTRK1, PAK1, HSP90AB1, DYNLL2, BAG3, NEK7, NEK6, NSMAF, HUWE1, MYC, MED4, CHEK1, ATOH1, PLK1, NEK8, MAP1LC3C, PPP1CA, SSRP1, MCM5, MBP, HSCB, CAP1, HSP90AA1, TTN
